DisGeNET Gene-Disease Associations
Organism: Homo sapiens
Source: Harmonizome
Gene-disease associations sourced from curated repositories, GWAS catalogues, animal models and the scientific literature

ATOH7, ELP4, PAX6, SOX2 (Optic Nere Hypoplasia)
IDUA, MPEG1, OAT, RPS27, TTK (Congenital Metabolic Disorder)
ESR1, ESR2, PGR (Adenosarcoma Of The Uterus)
IFNA2 (Somatization Disorder)
GRIK1 (Overdose Of Cocaine)
GAL, GIP, LEP (Fetal Malnutrition Without Mention Of Light-For-Dates)
ALDH18A1, AUTS2, ELN, PDPN (Acquired Flat Foot)
MCC, MCCC1, MCCC2, MED17, PER2 (3-Methylcrotonyl Coa Carboxylase 1 Deficiency)
SP110, SP140 (Hepatic Venoocclusive Disease With Immunodeficiency)
AKR1C3, AR (Advanced Prostate Adenocarcinoma)
POLG, RRM2B, SCO2, TYMP (Mitochondrial Neurogastrointestinal Encephalopathy Syndrome)
BRAF, DES, DIAPH2, LIF, TP53 (Desmoplastic Infantile Ganglioglioma)
CFTR, SERPINA1, TGFB1 (Liver Disease Associated With Cystic Fibrosis)
F10, F2 (Factor Ii Deficiency Disease)
SLC18A2 (Brain Dopamine-Serotonin Vesicular Transport Disease)
ERBB2, GSTM1, GSTT1, HPGDS, TP53 (Uterine Corpus Cancer; A uterine cancer that is located_in the uterine corpus. (Human Disease Ontology, DOID_9460))
EGFR, ERBB2, TGFA, TP53 (Dysplastic Oral Leukoplakia)
CDKN1C (Recurrent Atypical Teratoid/Rhabdoid Tumor)
MTHFD1 (Deficiency Of Citrate(Si)-Synthase)
MAP6 (Complicated Intra-Abdominal Infection)
ADAMTS13, CSF3 (Capillary Thrombosis)
CA9, CCND1, KLK10, SLC2A1 (Intermediate Grade Ductal Breast Carcinoma In Situ)
BLM (Disease Due To Acanthocephala)
FGF2, TNF (Tinea Versicolor)
ACTG2 (Megaduodenum And-Or Megacystis)
LMBR1 (Tibial Hemimelia, Polysyndactyly, Triphalangeal Thumb Syndrome)
PIK3C3 (Specific Learning Disorder)
CD34, TRPM1 (Tumor Of Dermis)
AVP, DRD2, TRH (Familial Alcoholism)
GH1, POMC, SST (Pituitary Macroadenoma)
